# regulation of microtubule-based process

Organism: Macaca mulatta
Source: Gene Ontology annotations
Aspect: biological process
Evidence codes: IBA biological aspect of ancestor; IEA electronic annotation

Any process that modulates the frequency, rate or extent of any cellular process that depends upon or alters the microtubule cytoskeleton.

Genes annotated directly (2):
- KLHL42 (kelch like family member 42): involved in, IBA; IEA
- MACF1 (microtubule actin crosslinking factor 1): involved in, IBA

Genes annotated directly: involved in, IEA (6):
- APC (APC regulator of WNT signaling pathway)
- DIAPH1 (diaphanous related formin 1)
- ERBB2 (erb-b2 receptor tyrosine kinase 2)
- GSK3B (glycogen synthase kinase 3 beta)
- HDAC6 (histone deacetylase 6)
- MEMO1 (mediator of cell motility 1)

Further genes annotated to more specific terms (211):
MAP1S, TPR, CLXN, GPSM2, CCSAP, MAP7, NAT10, MAPRE2, STMN2, KAT2A, CENATAC, RUFY4, CKAP5, CHORDC1, INPP5J, EPHA3, MAPK15, TEX101, ATXN7, A0A5F8A4L4, TTLL6, STMN4, FES, CLIP3, LOC713490,
MAP2, AKAP9, CHMP4C, RPS3, SASS6, CEP70, MAP7D1, TACR3, MAP7D2, CKAP2, GRK2, C9H10orf90, BBS2, MAP1B, STMN1, CDH5, TRIM37, RCC1, AURKB, CFAP45, NAV3, KIF21A, MAP4, GBA2, BMERB1,
CEP131, TMEM67, CDK5RAP2, PSRC1, TBCD, BORA, BICD2, CAMSAP3, SPAG5, BORCS5, MECP2, F7DC82, SAXO6, MAPRE1, CFAP298, A0A1D5QK65, PKHD1, CPAP, ATF5, CCNF, SKA3, CHMP6, KATNB1, BBS4, PRKAA2,
FNTB, STIL, SPINLW1, CEP97, MAPRE3, SKA2, GAS2L1, ARL2, MAP7D3, CCR6, PPP1R35, PDCD6IP, POC1B, CHMP1B, CLASP2, ATAT1, CFAP206, TACR1, ALMS1, PLK2, CHMP7, CEP76, CHMP2B, FBXW5, APC2,
MAP9, DNAAF1, NUMA1, PAK1, KAT2B, CIB1, MID1, RHOA, CEP295, SIRT1, SNCA, BICD1, CLTC, LOC720054, TTC21B, XRCC3, MAPT, FIGNL1, GNAI1, PRKACA, DYNC1H1, CHMP3, TPPP2, CLIP1, NME7,
RNF4, HNRNPU, TUBB4A, A0A5F7ZSP5, SENP6, ANKRD53, TRIM36, A0A5F8AN13, TACR2, PRDM14, FSD1, DIXDC1, IQCF1, CFAP20, SELENOI, KIF9, EML3, IGBP1, CHMP5, CEP120, SPICE1, MARK4, NAT9, A0A5F8A6J7, CDK5R1,
MAP1A, ROCK1, TPX2, IFT54, DEFB1, MKKS, OR4M1, HERC1, HDGFL3, CFAP69, CAMSAP2, EFNA5, NPM1, PLK1, DCTN1, A0A1D5QKR8, SLAIN2, STK11, CATSPER1, GAS2L2, CCDC15, TPPP, PRKAA1, MAP6, STMN3,
VPS4B, TRIM58, TACC3, STMND1, CDK2AP2, CYLD, PRUNE1, SKA1, TOGARAM1, CFAP43, ROCK2, MAP6D1, CHMP4B, DRG1, ARHGEF2, CAMSAP1, TAOK1, DRC2, GIT1, SLAIN1, NUP62, PAFAH1B1, CHMP2A, ABL1, WDR62,
CHMP4A, MARK2, GEN1, SPAST, SEMG2, DYNLT2B, RAE1, CLASP1, TTBK2, ADAM7, TM9SF1

Identifier: GO:0032886
Parent terms: is a regulation of cellular process
Regulates: regulates microtubule-based process
Child terms with annotated genes: regulation of spindle elongation (1); regulation of centrosome cycle (47); regulation of microtubule-based movement (48); regulation of microtubule cytoskeleton organization (131)
